mir-7458
Gallus gallus, miEAA, miRBase Family precursor

microRNAs (2):
gga-mir-7458-1 gga-mir-7458-2
